Pathway: Myoadenylate Deaminase Deficiency
Species: Rattus norvegicus
Database: PathWhiz, Enrichment Map gene sets
Identifier: PW000513
Note: members projected from human orthologs

Genes (34):
Adss2, Pfas, Entpd8, Gucy1b1, Pde10a, Gart, Impdh1, Paics, Atic, Pnp, Txn1, Xdh, Entpd5, Nme6, Atad1, Guk1, Hprt1, Rrm2, Gmps, Nudt5, Gmpr, Gucy1a2, Ada, Dguok, Nudt2,
Aprt, Adsl, Prps1l1, Ppat, Itpa, Ampd1, Gda, Adcy2, Pde4d
